Organism: Homo sapiens
Source: Harmonizome dataset GO Cellular Component Annotations 2025
Set type: cellular component
Association: gene-cellular component associations from curated gene annotations
Measurement: association by literature curation

Genes (103):
ADGRA1, PTPRU, NPTX1, NLGN4X, SRGAP2C, SHISA6, DOCK1, APPL1, SH3GL3, LRRC4, RAB11A, LRFN4, DLGAP3, PRSS12, NRG3, BSN, RHOG, ACTN1, POTEF, WNT7A, ARHGAP22, NRG1, ADGRL3, ASIC1, DISC1,
SNX27, DYNLL2, VPS18, OSBPL2, TRAF6, OPHN1, RHOA, ITGB3, CADPS, SLITRK2, ARHGAP39, SRGAP2B, TRIO, NLGN1, NOS1AP, SEMA3A, LRRC4C, PDZD2, TANC1, APOE, STX4, NLGN4Y, SH3GL2, WNT5A, CTTNBP2,
ACTBL2, DGKI, DLGAP1, ATP2B3, BCR, SYT17, IL1RAPL1, HRAS, CLASP2, NPTXR, NLGN3, SPTB, SLC4A8, RAP1A, GRIPAP1, YWHAZ, RELA, SRCIN1, RNASE1, GSK3B, EFNB3, ABR, EFNB1, AGO2, NPTX2,
SH3GL1, NRXN1, LIMK1, DGKZ, ATP2B4, DLGAP2, NCOA3, SLITRK1, DRD2, CACNG5, LRFN5, USP6, PCLO, SLITRK4, IL1RAPL2, LRRTM3, CADPS2, NRP2, SHISA7, LRRC4B, PTPRD, EFNB2, CLCN3, CBLN1, DLGAP4,
CDKL5, AKAP9, WNT3A

Set: glutamatergic synapse
Link: http://amigo.geneontology.org/amigo/term/GO:0098978
